Organism: Homo sapiens
Source: Probes & Drugs

Targets (24):
- ALDH1A1 (aldehyde dehydrogenase 1 family member A1): biochemical pActivity 4.55
- ALOX15 (arachidonate 15-lipoxygenase): biochemical pActivity 4.5
- BLM (BLM RecQ like helicase): biochemical pActivity 6.2
- CHRM1 (cholinergic receptor muscarinic 1): biochemical pActivity 5.5
- CYP1A2 (cytochrome P450 family 1 subfamily A member 2): biochemical pActivity 4.5
- CYP2C19 (cytochrome P450 family 2 subfamily C member 19): biochemical pActivity 4.4
- CYP2C9 (cytochrome P450 family 2 subfamily C member 9): biochemical pActivity 4.4
- CYP3A4 (cytochrome P450 family 3 subfamily A member 4): biochemical pActivity 7.2
- FBXO3 (F-box protein 3): biochemical pActivity 4.5
- FTL (ferritin light chain): biochemical pActivity 4.4
- GLA (galactosidase alpha): biochemical pActivity 4.65
- GMNN (geminin DNA replication inhibitor): biochemical pActivity 4.55
- HPGD (15-hydroxyprostaglandin dehydrogenase): biochemical pActivity 4.4
- HSD17B10 (hydroxysteroid 17-beta dehydrogenase 10): biochemical pActivity 4.6
- KDM4E (lysine demethylase 4E): biochemical pActivity 4.5
- LMNA (lamin A/C): biochemical pActivity 4.85
- PMP22 (peripheral myelin protein 22): biochemical pActivity 4.07
- POLB (DNA polymerase beta): biochemical pActivity 4.4
- RECQL (RecQ like helicase): biochemical pActivity 6.2
- TDP1 (tyrosyl-DNA phosphodiesterase 1): biochemical pActivity 4.4
- THPO (thrombopoietin): biochemical pActivity 5.5
- TP53 (tumor protein p53): biochemical pActivity 5.25
- TRPA1 (transient receptor potential cation channel subfamily A member 1): activator
- USP2 (ubiquitin specific peptidase 2): biochemical pActivity 4.6

Compound: IODOACETAMIDE
